Set: phagocytosis (GO:0006909)
Species: Caenorhabditis elegans
Database: WormEnrichr library GO Biological Process GeneRIF
Set type: genes linked to the term through PubMed papers that mention both

Genes (15):
- atg-9 (Autophagy-related protein 9)
- bec-1 (Beclin homolog)
- daf-16 (Forkhead box protein O)
- fat-1 (Omega-3 fatty acid desaturase fat-1)
- fmo-2 (Flavin-containing monooxygenase)
- hlh-30 (Helix-loop-helix protein 30)
- hpk-1 (Homeodomain-interacting protein kinase 1)
- hsf-1 (Heat shock transcription factor hsf-1)
- imp-2 (Intramembrane protease 2)
- kin-1 (cAMP-dependent protein kinase catalytic subunit)
- klf-1 (Kruppel-like factor 1)
- klf-3 (Kruppel-like factor 3)
- plk-1 (Serine/threonine-protein kinase plk-1)
- rab-10 (Ras-related protein Rab-10)
- tald-1 (Transaldolase)
